# CNS-5161

Organism: Homo sapiens
Source: DGIdb

Targets (7):
- GRIN1 (glutamate ionotropic receptor NMDA type subunit 1): blocker; ChEMBL, TdgClinicalTrial
- GRIN2A (glutamate ionotropic receptor NMDA type subunit 2A): blocker; ChEMBL, TdgClinicalTrial
- GRIN2B (glutamate ionotropic receptor NMDA type subunit 2B): blocker; ChEMBL, TdgClinicalTrial
- GRIN2C (glutamate ionotropic receptor NMDA type subunit 2C): blocker; ChEMBL, TdgClinicalTrial
- GRIN2D (glutamate ionotropic receptor NMDA type subunit 2D): blocker; ChEMBL, TdgClinicalTrial
- GRIN3A (glutamate ionotropic receptor NMDA type subunit 3A): blocker; ChEMBL, TdgClinicalTrial
- GRIN3B (glutamate ionotropic receptor NMDA type subunit 3B): blocker; ChEMBL, TdgClinicalTrial
